Curated Gene Ontology annotations of one organism
Evidence codes: ISS sequence or structural similarity

exo-alpha-sialidase activity (molecular function, GO:0004308)
- HN (Hemagglutinin-neuraminidase): enables, ISS

Organism: Human parainfluenza 3 virus (strain WASH/641/79)
